Organism: Homo sapiens
Source: GenCC gene-disease validity submissions

Genes (1):
- TRAPPC6B (trafficking protein particle complex subunit 6B): moderate (autosomal recessive, Ambry Genetics); definitive (autosomal recessive, ClinGen) PMID:28397838 PMID:28626029; moderate (autosomal recessive, Illumina) PMID:11239471 PMID:28397838; strong (autosomal recessive, Labcorp Genetics (formerly Invitae)) PMID:28626029 PMID:31231135; 2 more

Disease: neurodevelopmental disorder with microcephaly, epilepsy, and brain atrophy
Identifier: MONDO:0060640
